EIF4E2 (Homo sapiens): relations recorded in curated interaction databases

EIF4E2 interacts with AAR2 (BioGRID) [PMID 28515276]; ADAMTSL4 (IntAct/BioGRID) [PMID 25416956]; AFDN (IntAct/BioGRID) [PMID 27173435]; AGAP1 (IntAct/BioGRID) [PMID 27173435]; AGO2 (BioGRID) [PMID 35831314]; AMOTL2 (IntAct/BioGRID) [PMID 25416956]; ANKRD17 (BioGRID) [PMID 29395067]; ANKRD34A (IntAct/BioGRID) [PMID 27173435]; APP (BioGRID) [PMID 21832049]; ARIH1 (BioGRID/HPRD) [PMID 14623119, 35716664]; ARIH2 (BioGRID) [PMID 35716664]; ASXL2 (BioGRID) [PMID 36180891]; ATXN1 (IntAct/BioGRID) [PMID 25959826]; AURKA (BioGRID) [PMID 32989298]; BAG2 (BioGRID) [PMID 33961781]; BCAR1 (BioGRID) [PMID 33001583]; BMI1 (BioGRID) [PMID 34316702]; C10orf88 (IntAct/BioGRID) [PMID 28514442]; C1D (BioGRID) [PMID 24981860]; C6orf141 (IntAct/BioGRID) [PMID 28514442]; CALML3 (BioGRID) [PMID 33961781]; CAMSAP2 (IntAct/BioGRID) [PMID 27173435]; CAPN13 (IntAct/BioGRID) [PMID 28514442]; CARD9 (IntAct/BioGRID) [PMID 25416956]; CBY1 (IntAct/BioGRID) [PMID 27173435].
EIF4E2 interacts with CBY2 (IntAct/BioGRID) [PMID 25416956]; CCNF (BioGRID) [PMID 36114006]; CCNQ (BioGRID) [PMID 26186194]; CCT8L2 (BioGRID) [PMID 33961781]; CDC16 (IntAct/BioGRID) [PMID 28514442]; CDC25B (IntAct/BioGRID) [PMID 27173435]; CDC25C (IntAct/BioGRID) [PMID 27173435]; CDK16 (IntAct/BioGRID) [PMID 27173435]; CDR2 (IntAct/BioGRID) [PMID 25416956]; CELA1 (IntAct/BioGRID) [PMID 28514442]; CGN (IntAct/BioGRID) [PMID 27173435]; CHEK1 (IntAct/BioGRID) [PMID 27173435]; CNOT2 (BioGRID) [PMID 29395067]; CNOT9 (BioGRID) [PMID 29395067]; DCLK1 (IntAct/BioGRID) [PMID 27173435]; DENND1A (IntAct/BioGRID) [PMID 27173435]; DENND4A (IntAct/BioGRID) [PMID 27173435]; DENND4C (IntAct/BioGRID) [PMID 27173435]; DEPDC1B (IntAct/BioGRID) [PMID 27173435]; DIABLO (BioGRID) [PMID 35941108]; DIS3L (IntAct/BioGRID) [PMID 20531386, 24981860]; DUSP16 (BioGRID) [PMID 33961781]; DUSP22 (IntAct/BioGRID) [PMID 28514442]; EDC3 (IntAct/BioGRID) [PMID 27173435]; EEF1AKMT3 (BioGRID) [PMID 33961781].
EIF4E2 interacts with EFTUD2 (BioGRID) [PMID 28515276]; EGLN3 (BioGRID) [PMID 26972000]; EIF3F (IntAct/BioGRID) [PMID 19615732, 28514442]; EIF3H (IntAct) [PMID 19615732]; EIF4A1 (DIP) [PMID 22678294]; EIF4E (BioGRID) [PMID 35831314]; EIF4EBP1 (IntAct/BioGRID) [PMID 15094042, 28698298, 32296183, 33961781]; EIF4EBP2 (IntAct/BioGRID) [PMID 28514442, 33961781]; EIF4EBP3 (IntAct/BioGRID/HPRD) [PMID 16189514, 33961781]; EIF4ENIF1 (IntAct/BioGRID) [PMID 16189514, 19060904, 22751931, 28514442, 28698298, 32296183 and 1 more]; EPAS1 (IntAct/DIP) [PMID 22678294]; ESR2 (BioGRID) [PMID 29509190]; EXOSC1 (BioGRID) [PMID 24981860]; EXOSC10 (BioGRID) [PMID 24981860]; EXOSC2 (BioGRID) [PMID 24981860]; EXOSC3 (IntAct/BioGRID) [PMID 24981860]; EXOSC4 (BioGRID) [PMID 24981860]; EXOSC5 (IntAct/BioGRID) [PMID 24981860]; EXOSC6 (BioGRID) [PMID 24981860]; EXOSC7 (BioGRID) [PMID 24981860]; EXOSC8 (BioGRID) [PMID 24981860]; EXOSC9 (BioGRID) [PMID 24981860]; FAM110A (IntAct/BioGRID) [PMID 27173435]; FAM110B (IntAct/BioGRID) [PMID 27173435]; FAM53C (IntAct/BioGRID) [PMID 27173435].
EIF4E2 interacts with FBXO25 (BioGRID) [PMID 23940030]; FBXW11 (BioGRID) [PMID 25515538]; FBXW7 (BioGRID) [PMID 33658012]; FERMT3 (IntAct/BioGRID) [PMID 26496610]; FOXA1 (BioGRID) [PMID 30572598]; GAB2 (IntAct/BioGRID) [PMID 27173435]; GBF1 (BioGRID) [PMID 31519766]; GIGYF1 (IntAct/BioGRID) [PMID 22751931, 27173435, 28514442, 28698298, 30917308, 32296183 and 1 more]; GIGYF2 (IntAct/BioGRID) [PMID 22751931, 24981860, 27173435, 28514442, 28698298, 30917308 and 3 more]; GPS1 (BioGRID) [PMID 35831314]; HAX1 (HPRD) [PMID 16189514]; HBS1L (BioGRID) [PMID 24981860]; HDAC4 (IntAct/BioGRID) [PMID 27173435]; HDAC7 (IntAct/BioGRID) [PMID 27173435]; HNRNPD (BioGRID) [PMID 26318153]; HOMER3 (IntAct/BioGRID) [PMID 28514442]; HOMEZ (IntAct/BioGRID) [PMID 25416956]; HSF1 (BioGRID) [PMID 36339263]; HSPA5 (BioGRID) [PMID 36042349]; HTRA4 (IntAct/BioGRID) [PMID 28514442]; HTT (IntAct/BioGRID) [PMID 25959826, 32814053]; HUWE1 (BioGRID) [PMID 25147182]; IL17RA (IntAct/BioGRID) [PMID 28514442]; INPP5E (IntAct/BioGRID) [PMID 27173435]; KAT6A (BioGRID) [PMID 36180891].
EIF4E2 interacts with KCNK3 (IntAct) [PMID 36012204]; KCTD3 (IntAct/BioGRID) [PMID 27173435]; KIF13B (IntAct/BioGRID) [PMID 27173435]; KIF1B (IntAct/BioGRID) [PMID 27173435]; KIF1C (IntAct/BioGRID) [PMID 27173435]; KRT13 (IntAct/BioGRID) [PMID 25416956]; KRT19 (IntAct/BioGRID) [PMID 25416956]; KRT20 (IntAct/BioGRID/HPRD) [PMID 16189514]; KRT31 (IntAct/BioGRID) [PMID 25416956]; KRT40 (IntAct/BioGRID) [PMID 25416956]; KRTAP10-5 (IntAct/BioGRID) [PMID 25416956]; KRTAP10-8 (IntAct/BioGRID) [PMID 25416956]; KRTAP10-9 (IntAct/BioGRID) [PMID 25416956]; KRTAP4-12 (IntAct/BioGRID/HPRD) [PMID 16189514]; KSR1 (IntAct/BioGRID) [PMID 27173435]; LARP1 (IntAct/BioGRID) [PMID 27173435]; LIMA1 (IntAct/BioGRID) [PMID 27173435]; LPIN3 (IntAct/BioGRID) [PMID 27173435]; LRFN1 (IntAct/BioGRID) [PMID 27173435]; LZTS2 (IntAct/BioGRID) [PMID 25416956]; MAGED1 (IntAct/BioGRID) [PMID 25416956]; MAGI1 (IntAct/BioGRID) [PMID 27173435]; MAP3K21 (IntAct/BioGRID) [PMID 27173435]; MAPKAP1 (IntAct/BioGRID) [PMID 27173435]; MAPRE3 (IntAct/BioGRID) [PMID 25416956].
EIF4E2 interacts with MAST3 (IntAct/BioGRID) [PMID 27173435]; MAX (BIND) [PMID 12808131]; MDFI (IntAct/BioGRID) [PMID 19060904]; MELK (IntAct/BioGRID) [PMID 27173435]; MEN1 (BioGRID) [PMID 35850772]; MEX3B (BioGRID) [PMID 29395067]; MGAT5B (BioGRID) [PMID 32296183]; MIB1 (BioGRID) [PMID 31462741]; MIPOL1 (IntAct/BioGRID) [PMID 25416956]; MPHOSPH6 (BioGRID) [PMID 24981860]; MRM1 (BioGRID) [PMID 33961781]; MTREX (BioGRID) [PMID 24981860]; MYC (BIND) [PMID 12808131]; MYOG (IntAct/BioGRID) [PMID 25416956, 31515488]; NADK (IntAct/BioGRID) [PMID 27173435]; NAV1 (IntAct/BioGRID) [PMID 27173435]; NCBP1 (BioGRID) [PMID 35831314]; NCBP2 (IntAct) [PMID 26382858]; NCBP3 (IntAct) [PMID 26382858]; NECAB2 (IntAct/BioGRID) [PMID 25416956]; NEUROG3 (BioGRID) [PMID 33961781]; NF1 (IntAct/BioGRID) [PMID 27173435]; NIN (BioGRID) [PMID 28718761]; NINL (BioGRID) [PMID 28718761]; NOTCH2NLA (IntAct/BioGRID) [PMID 25416956].
EIF4E2 interacts with NPAS1 (BioGRID) [PMID 33961781]; NUDCD1 (IntAct) [PMID 29021621]; OSBPL6 (IntAct/BioGRID) [PMID 27173435]; P4HA2 (IntAct/BioGRID) [PMID 28514442]; PHLDB2 (IntAct/BioGRID) [PMID 27173435]; PIH1D1 (BioGRID) [PMID 28515276]; PIP (BioGRID) [PMID 33961781]; PLEKHA4 (BioGRID) [PMID 31091453]; PLEKHA5 (IntAct/BioGRID) [PMID 27173435]; PLEKHA7 (IntAct/BioGRID) [PMID 27173435]; PNMA2 (BioGRID) [PMID 33961781]; POMGNT2 (IntAct/BioGRID) [PMID 28514442]; PPM1H (IntAct/BioGRID) [PMID 27173435]; PRDM14 (IntAct/BioGRID) [PMID 25416956]; PRRC2A (BioGRID) [PMID 29395067]; PTPN13 (IntAct/BioGRID) [PMID 27173435]; PTPN14 (IntAct/BioGRID) [PMID 27173435]; RAB3IP (IntAct/BioGRID) [PMID 27173435]; RACK1 (BioGRID) [PMID 35271311]; RALGPS2 (IntAct/BioGRID) [PMID 27173435]; RASAL2 (IntAct/BioGRID) [PMID 27173435]; RBM4 (IntAct/DIP) [PMID 22678294]; RBM7 (BioGRID) [PMID 24981860]; RECQL4 (BioGRID) [PMID 29229926]; REL (IntAct/BioGRID) [PMID 25416956].
EIF4E2 interacts with RNF214 (BioGRID) [PMID 29395067]; RNMT (BioGRID) [PMID 35831314]; RPS20 (BioGRID) [PMID 34079125]; RPTOR (IntAct/BioGRID) [PMID 27173435]; RTKN (IntAct/BioGRID) [PMID 27173435]; S100A7 (BioGRID) [PMID 33961781]; S100A7A (BioGRID) [PMID 33961781]; SERBP1 (BioGRID) [PMID 33961781]; SH3BP4 (IntAct/BioGRID) [PMID 27173435]; SH3PXD2A (IntAct/BioGRID) [PMID 27173435]; SH3RF3 (IntAct/BioGRID) [PMID 27173435]; SIPA1L1 (IntAct/BioGRID) [PMID 27173435]; SPAG5 (IntAct/BioGRID) [PMID 25416956]; SPRTN (IntAct/BioGRID) [PMID 28514442]; SPRY2 (IntAct/BioGRID) [PMID 25416956]; SRGAP2 (IntAct/BioGRID) [PMID 27173435]; SRSF12 (IntAct/BioGRID) [PMID 27173435]; STARD13 (IntAct/BioGRID) [PMID 27173435]; STAU1 (BioGRID) [PMID 36232890]; SYDE1 (IntAct/BioGRID) [PMID 27173435]; SYNE3 (BioGRID) [PMID 34079125]; TADA2A (IntAct/BioGRID) [PMID 25416956]; TAF1 (BIND) [PMID 12808131]; TANC2 (IntAct/BioGRID) [PMID 27173435]; TARS1 (IntAct/BioGRID) [PMID 28514442].
EIF4E2 interacts with TARS3 (IntAct/BioGRID) [PMID 28514442, 33961781]; TBC1D25 (IntAct/BioGRID) [PMID 27173435]; TCF4 (IntAct/BioGRID) [PMID 25416956]; TESK2 (IntAct/BioGRID) [PMID 27173435]; TGM1 (BioGRID) [PMID 33961781]; TGM5 (IntAct/BioGRID) [PMID 28514442]; THOP1 (BioGRID) [PMID 24981860]; TIAM1 (IntAct/BioGRID) [PMID 27173435]; TIPARP (BioGRID) [PMID 35439318]; TLE5 (IntAct/BioGRID) [PMID 25416956]; TMCC2 (IntAct/BioGRID) [PMID 25416956]; TNRC6A (BioGRID) [PMID 29395067]; TNRC6B (BioGRID) [PMID 29395067]; TNRC6C (BioGRID) [PMID 29395067]; TP53 (BioGRID) [PMID 23443559]; TRAF6 (IntAct/BioGRID) [PMID 17353931]; TRIM14 (BioGRID) [PMID 29053956]; TRIM27 (IntAct/BioGRID) [PMID 25416956]; TRIM54 (IntAct/BioGRID) [PMID 25416956]; TRIM67 (BioGRID) [PMID 36215168]; TUBGCP3 (BioGRID) [PMID 23443559]; UBAP2L (BioGRID) [PMID 29395067]; UBE2L3 (BioGRID) [PMID 14623119]; UBXN11 (IntAct/BioGRID) [PMID 21516116, 25416956]; USHBP1 (IntAct/BioGRID) [PMID 25416956].
EIF4E2 interacts with USP21 (IntAct/BioGRID) [PMID 27173435]; USP4 (IntAct/BioGRID) [PMID 19615732]; USP54 (IntAct/BioGRID) [PMID 25416956]; WDR83 (IntAct/BioGRID) [PMID 26186194, 28514442, 33961781]; XPO1 (BioGRID) [PMID 26673895]; YTHDF2 (BioGRID) [PMID 29395067]; YWHAB (IntAct/BioGRID) [PMID 24255178, 35271311]; YWHAE (BioGRID) [PMID 17979178, 35271311]; YWHAG (IntAct/BioGRID) [PMID 28514442, 33961781, 35271311, 36931259]; YWHAH (IntAct/BioGRID) [PMID 17979178, 28514442, 33961781, 36931259]; YWHAQ (IntAct/BioGRID) [PMID 36931259]; YWHAZ (IntAct/BioGRID) [PMID 15161933, 35271311]; ZBTB21 (IntAct/BioGRID) [PMID 27173435]; ZBTB9 (IntAct/BioGRID) [PMID 25416956, 31515488]; ZC3H7A (BioGRID) [PMID 29395067, 30995489]; ZCCHC8 (BioGRID) [PMID 24981860]; ZFP36 (BioGRID) [PMID 29395067]; ZNF598 (BioGRID) [PMID 22751931, 28685749]; ZNF638 (IntAct/BioGRID) [PMID 27173435]; ZRANB1 (BioGRID) [PMID 35944360].
EIF4E2 is in a complex with DDX6 (IntAct) [PMID 14681455, 28698298, 33053355]; GIGYF1 (IntAct) [PMID 14681455, 28698298, 33053355]; GIGYF2 (IntAct) [PMID 14681455, 28698298, 33053355]; ZNF598 (IntAct) [PMID 14681455, 28698298, 33053355].